# INTS11 (integrator complex subunit 11)

Organism: Homo sapiens
Source: TransmiR v3, ChIP-seq

Level 1: binding at a predicted promoter (235):
hsa-mir-200a, hsa-mir-606, hsa-mir-12127, hsa-mir-10393, hsa-mir-4709, hsa-mir-3671, hsa-mir-6757, hsa-mir-1302-9, hsa-mir-4795, hsa-mir-4665, hsa-mir-3921, hsa-mir-615, hsa-mir-3188, hsa-mir-6716, hsa-mir-7846, hsa-mir-12122, hsa-mir-3919, hsa-mir-593, hsa-mir-5584, hsa-mir-3190, hsa-mir-4441, hsa-mir-7703, hsa-mir-27b, hsa-mir-3180-5, hsa-mir-4710,
hsa-mir-12133, hsa-mir-4667, hsa-mir-3085, hsa-mir-28, hsa-mir-3661, hsa-mir-3913-2, hsa-mir-9903, hsa-mir-5587, hsa-mir-4638, hsa-mir-3124, hsa-mir-11399, hsa-mir-141, hsa-mir-4733, hsa-mir-5693, hsa-mir-9-2, hsa-mir-4669, hsa-mir-6073, hsa-mir-196b, hsa-mir-6773, hsa-mir-548f-3, hsa-mir-146b, hsa-mir-1206, hsa-mir-10396b, hsa-mir-12129, hsa-mir-101-1,
hsa-mir-4728, hsa-mir-197, hsa-mir-5696, hsa-mir-1290, hsa-mir-106b, hsa-mir-548at, hsa-mir-4750, hsa-mir-550a-1, hsa-mir-6129, hsa-mir-6782, hsa-mir-3928, hsa-mir-1234, hsa-mir-6505, hsa-mir-3184, hsa-mir-210, hsa-mir-640, hsa-mir-342, hsa-mir-548t, hsa-mir-12128, hsa-mir-3678, hsa-mir-568, hsa-mir-651, hsa-mir-199b, hsa-mir-4763, hsa-mir-1288,
hsa-mir-582, hsa-mir-3975, hsa-mir-3665, hsa-mir-6825, hsa-mir-6724-2, hsa-mir-3132, hsa-mir-429, hsa-mir-7845, hsa-mir-3202-1, hsa-mir-604, hsa-mir-6770-2, hsa-mir-4660, hsa-mir-6853, hsa-mir-718, hsa-mir-2355, hsa-mir-1271, hsa-mir-200b, hsa-mir-6724-3, hsa-mir-4486, hsa-mir-5188, hsa-mir-6089-1, hsa-mir-4757, hsa-mir-6859-2, hsa-mir-4695, hsa-mir-7112,
hsa-mir-4690, hsa-mir-10401, hsa-mir-3649, hsa-mir-12114, hsa-mir-1184-2, hsa-mir-3913-1, hsa-mir-4508, hsa-mir-326, hsa-mir-10392, hsa-mir-3145, hsa-mir-6080, hsa-mir-9899, hsa-mir-23b, hsa-mir-1284, hsa-mir-629, hsa-mir-1184-3, hsa-mir-24-1, hsa-mir-760, hsa-mir-1302-3, hsa-mir-4466, hsa-mir-5087, hsa-mir-3202-2, hsa-mir-10399, hsa-mir-10a, hsa-mir-25,
hsa-mir-1207, hsa-mir-4477a, hsa-let-7b, hsa-mir-4678, hsa-mir-4754, hsa-mir-3143, hsa-mir-6842, hsa-mir-3714, hsa-mir-1843, hsa-mir-4737, hsa-mir-3176, hsa-mir-12119, hsa-mir-5703, hsa-mir-200c, hsa-mir-4296, hsa-mir-3180-4, hsa-mir-4736, hsa-mir-4674, hsa-mir-6081, hsa-mir-93, hsa-mir-10400, hsa-mir-6834, hsa-mir-1180, hsa-mir-3180-1, hsa-mir-4442,
hsa-mir-670, hsa-mir-4796, hsa-mir-219a-1, hsa-mir-4530, hsa-mir-3688-2, hsa-mir-6764, hsa-mir-4712, hsa-mir-4746, hsa-mir-6873, hsa-mir-5004, hsa-mir-10394, hsa-mir-3154, hsa-mir-3183, hsa-mir-3180-2, hsa-mir-10522, hsa-mir-564, hsa-mir-3658, hsa-mir-449c, hsa-mir-4645, hsa-mir-190a, hsa-mir-3935, hsa-mir-12136, hsa-mir-7976, hsa-mir-4716, hsa-mir-9898,
hsa-mir-5186, hsa-mir-6077, hsa-mir-4767, hsa-mir-1303, hsa-mir-5692c-2, hsa-mir-10396a, hsa-mir-551a, hsa-mir-6529, hsa-mir-3609, hsa-mir-2467, hsa-mir-330, hsa-mir-129-2, hsa-mir-4322, hsa-mir-5787, hsa-mir-6831, hsa-mir-4505, hsa-mir-219b, hsa-mir-6796, hsa-mir-3619, hsa-mir-639, hsa-mir-938, hsa-mir-6854, hsa-mir-6871, hsa-mir-3650, hsa-mir-12130,
hsa-mir-4734, hsa-mir-626, hsa-mir-1302-10, hsa-mir-449b, hsa-mir-548o, hsa-mir-10397, hsa-mir-1538, hsa-mir-6823, hsa-mir-4714, hsa-mir-4496, hsa-mir-4514, hsa-mir-6763, hsa-mir-6090, hsa-mir-1205, hsa-mir-3648-2, hsa-mir-1247, hsa-let-7a-3, hsa-mir-449a, hsa-mir-26a-1, hsa-mir-3666, hsa-mir-4753, hsa-mir-4721, hsa-mir-1225, hsa-mir-661, hsa-mir-5010,
hsa-mir-3199-1, hsa-mir-3648-1, hsa-mir-1184-1, hsa-mir-548z, hsa-mir-1302-2, hsa-mir-1183, hsa-mir-4440, hsa-mir-6511a-2, hsa-mir-3180-3, hsa-mir-6833

Level 2: binding at a promoter supported by high-throughput data (575):
hsa-let-7a-1, hsa-let-7d, hsa-let-7f-1, hsa-let-7f-2, hsa-let-7g, hsa-let-7i, hsa-mir-101-2, hsa-mir-103a-1, hsa-mir-103a-2, hsa-mir-107, hsa-mir-1178, hsa-mir-1181, hsa-mir-1200, hsa-mir-1204, hsa-mir-1226, hsa-mir-1227, hsa-mir-1229, hsa-mir-1233-1, hsa-mir-1233-2, hsa-mir-1236, hsa-mir-1237, hsa-mir-1238, hsa-mir-1243, hsa-mir-1244-1, hsa-mir-1248,
hsa-mir-1252, hsa-mir-1254-1, hsa-mir-1255b-2, hsa-mir-1262, hsa-mir-1266, hsa-mir-1268b, hsa-mir-1273c, hsa-mir-1273f, hsa-mir-1273g, hsa-mir-1276, hsa-mir-1277, hsa-mir-1278, hsa-mir-128-1, hsa-mir-1281, hsa-mir-1285-1, hsa-mir-1287, hsa-mir-1289-1, hsa-mir-1291, hsa-mir-1292, hsa-mir-1293, hsa-mir-1294, hsa-mir-1296, hsa-mir-1302-11, hsa-mir-1302-4, hsa-mir-1304,
hsa-mir-1306, hsa-mir-1307, hsa-mir-130b, hsa-mir-1322, hsa-mir-1343, hsa-mir-140, hsa-mir-142, hsa-mir-148a, hsa-mir-148b, hsa-mir-1537, hsa-mir-1539, hsa-mir-155, hsa-mir-15a, hsa-mir-15b, hsa-mir-16-1, hsa-mir-16-2, hsa-mir-17, hsa-mir-181a-1, hsa-mir-181a-2, hsa-mir-181b-1, hsa-mir-181b-2, hsa-mir-182, hsa-mir-1825, hsa-mir-183, hsa-mir-185,
hsa-mir-186, hsa-mir-18a, hsa-mir-1908, hsa-mir-1909, hsa-mir-191, hsa-mir-1914, hsa-mir-1976, hsa-mir-19a, hsa-mir-19b-1, hsa-mir-20a, hsa-mir-21, hsa-mir-2116, hsa-mir-218-1, hsa-mir-219a-2, hsa-mir-22, hsa-mir-224, hsa-mir-2277, hsa-mir-2278, hsa-mir-23a, hsa-mir-24-2, hsa-mir-27a, hsa-mir-2861, hsa-mir-2909, hsa-mir-301a, hsa-mir-301b,
hsa-mir-3064, hsa-mir-30b, hsa-mir-30c-1, hsa-mir-30d, hsa-mir-30e, hsa-mir-3115, hsa-mir-3120, hsa-mir-3121, hsa-mir-3122, hsa-mir-3128, hsa-mir-3130-2, hsa-mir-3133, hsa-mir-3134, hsa-mir-3135a, hsa-mir-3136, hsa-mir-3137, hsa-mir-3138, hsa-mir-3140, hsa-mir-3146, hsa-mir-3150a, hsa-mir-3153, hsa-mir-3155a, hsa-mir-3157, hsa-mir-3160-1, hsa-mir-3162,
hsa-mir-3164, hsa-mir-3165, hsa-mir-3173, hsa-mir-3175, hsa-mir-3177, hsa-mir-3179-1, hsa-mir-3179-4, hsa-mir-3189, hsa-mir-3193, hsa-mir-3198-1, hsa-mir-3198-2, hsa-mir-3199-2, hsa-mir-32, hsa-mir-320a, hsa-mir-320b-2, hsa-mir-339, hsa-mir-33a, hsa-mir-33b, hsa-mir-340, hsa-mir-345, hsa-mir-3605, hsa-mir-3610, hsa-mir-3611, hsa-mir-3613, hsa-mir-3614,
hsa-mir-3615, hsa-mir-3618, hsa-mir-3620, hsa-mir-3621, hsa-mir-3651, hsa-mir-3652, hsa-mir-3653, hsa-mir-3654, hsa-mir-3655, hsa-mir-3656, hsa-mir-3657, hsa-mir-3662, hsa-mir-3677, hsa-mir-3680-1, hsa-mir-3680-2, hsa-mir-3684, hsa-mir-3690-1, hsa-mir-3691, hsa-mir-3692, hsa-mir-378a, hsa-mir-378d-2, hsa-mir-378e, hsa-mir-378j, hsa-mir-3912, hsa-mir-3916,
hsa-mir-3917, hsa-mir-3922, hsa-mir-3936, hsa-mir-3939, hsa-mir-3942, hsa-mir-3944, hsa-mir-3960, hsa-mir-3973, hsa-mir-3978, hsa-mir-423, hsa-mir-424, hsa-mir-425, hsa-mir-4257, hsa-mir-4258, hsa-mir-4263, hsa-mir-4285, hsa-mir-4292, hsa-mir-4295, hsa-mir-4306, hsa-mir-4308, hsa-mir-4315-1, hsa-mir-4315-2, hsa-mir-4326, hsa-mir-4420, hsa-mir-4422,
hsa-mir-4434, hsa-mir-4435-1, hsa-mir-4435-2, hsa-mir-4444-1, hsa-mir-4448, hsa-mir-4449, hsa-mir-4452, hsa-mir-4453, hsa-mir-4459, hsa-mir-4467, hsa-mir-4469, hsa-mir-4479, hsa-mir-4480, hsa-mir-4482, hsa-mir-4485, hsa-mir-4498, hsa-mir-4499, hsa-mir-4504, hsa-mir-450a-1, hsa-mir-450a-2, hsa-mir-450b, hsa-mir-4511, hsa-mir-4512, hsa-mir-4515, hsa-mir-4517,
hsa-mir-4519, hsa-mir-452, hsa-mir-4522, hsa-mir-4523, hsa-mir-4534, hsa-mir-454, hsa-mir-4632, hsa-mir-4633, hsa-mir-4635, hsa-mir-4639, hsa-mir-4641, hsa-mir-4642, hsa-mir-4644, hsa-mir-4646, hsa-mir-4647, hsa-mir-4648, hsa-mir-4651, hsa-mir-4655, hsa-mir-4657, hsa-mir-4658, hsa-mir-4659a, hsa-mir-4663, hsa-mir-4664, hsa-mir-4666a, hsa-mir-4668,
hsa-mir-4672, hsa-mir-4673, hsa-mir-4676, hsa-mir-4677, hsa-mir-4680, hsa-mir-4681, hsa-mir-4685, hsa-mir-4687, hsa-mir-4688, hsa-mir-4691, hsa-mir-4706, hsa-mir-4707, hsa-mir-4720, hsa-mir-4722, hsa-mir-4723, hsa-mir-4726, hsa-mir-4727, hsa-mir-4730, hsa-mir-4738, hsa-mir-4741, hsa-mir-4742, hsa-mir-4744, hsa-mir-4745, hsa-mir-4748, hsa-mir-4749,
hsa-mir-4751, hsa-mir-4755, hsa-mir-4761, hsa-mir-4762, hsa-mir-4765, hsa-mir-4769, hsa-mir-4771-2, hsa-mir-4774, hsa-mir-4775, hsa-mir-4779, hsa-mir-4781, hsa-mir-4782, hsa-mir-4784, hsa-mir-4786, hsa-mir-4797, hsa-mir-4799, hsa-mir-4800, hsa-mir-4803, hsa-mir-4804, hsa-mir-484, hsa-mir-491, hsa-mir-4999, hsa-mir-499a, hsa-mir-5000, hsa-mir-5001,
hsa-mir-5003, hsa-mir-5006, hsa-mir-5008, hsa-mir-5009, hsa-mir-503, hsa-mir-5047, hsa-mir-505, hsa-mir-5088, hsa-mir-5089, hsa-mir-5090, hsa-mir-5091, hsa-mir-5094, hsa-mir-5095, hsa-mir-5096, hsa-mir-5187, hsa-mir-5192, hsa-mir-5193, hsa-mir-5194, hsa-mir-542, hsa-mir-544b, hsa-mir-548a-3, hsa-mir-548ac, hsa-mir-548al, hsa-mir-548am, hsa-mir-548ar,
hsa-mir-548au, hsa-mir-548aw, hsa-mir-548d-1, hsa-mir-548e, hsa-mir-548j, hsa-mir-548k, hsa-mir-548n, hsa-mir-548o-2, hsa-mir-548s, hsa-mir-548u, hsa-mir-550a-2, hsa-mir-550a-3, hsa-mir-553, hsa-mir-554, hsa-mir-555, hsa-mir-558, hsa-mir-5581, hsa-mir-5582, hsa-mir-5588, hsa-mir-562, hsa-mir-5690, hsa-mir-5695, hsa-mir-5697, hsa-mir-5706, hsa-mir-571,
hsa-mir-574, hsa-mir-576, hsa-mir-578, hsa-mir-579, hsa-mir-580, hsa-mir-581, hsa-mir-583, hsa-mir-586, hsa-mir-589, hsa-mir-590, hsa-mir-591, hsa-mir-597, hsa-mir-601, hsa-mir-607, hsa-mir-6070, hsa-mir-6075, hsa-mir-6079, hsa-mir-611, hsa-mir-612, hsa-mir-6124, hsa-mir-6125, hsa-mir-613, hsa-mir-6132, hsa-mir-6133, hsa-mir-614,
hsa-mir-616, hsa-mir-6165, hsa-mir-619, hsa-mir-620, hsa-mir-621, hsa-mir-623, hsa-mir-624, hsa-mir-625, hsa-mir-627, hsa-mir-628, hsa-mir-630, hsa-mir-632, hsa-mir-634, hsa-mir-636, hsa-mir-638, hsa-mir-641, hsa-mir-643, hsa-mir-644a, hsa-mir-647, hsa-mir-648, hsa-mir-6501, hsa-mir-6502, hsa-mir-6506, hsa-mir-6508, hsa-mir-6509,
hsa-mir-6511a-1, hsa-mir-6511b-1, hsa-mir-6511b-2, hsa-mir-6512, hsa-mir-6513, hsa-mir-6514, hsa-mir-6515, hsa-mir-6516, hsa-mir-652, hsa-mir-658, hsa-mir-659, hsa-mir-664a, hsa-mir-671, hsa-mir-6721, hsa-mir-6727, hsa-mir-6728, hsa-mir-6729, hsa-mir-6731, hsa-mir-6732, hsa-mir-6733, hsa-mir-6734, hsa-mir-6735, hsa-mir-6736, hsa-mir-6737, hsa-mir-6738,
hsa-mir-6739, hsa-mir-6740, hsa-mir-6741, hsa-mir-6742, hsa-mir-6743, hsa-mir-6747, hsa-mir-6748, hsa-mir-6749, hsa-mir-6750, hsa-mir-6751, hsa-mir-6752, hsa-mir-6753, hsa-mir-6755, hsa-mir-6758, hsa-mir-6759, hsa-mir-6761, hsa-mir-6762, hsa-mir-6766, hsa-mir-6769a, hsa-mir-6769b, hsa-mir-6770-1, hsa-mir-6770-3, hsa-mir-6771, hsa-mir-6772, hsa-mir-6774,
hsa-mir-6775, hsa-mir-6776, hsa-mir-6777, hsa-mir-6779, hsa-mir-6780a, hsa-mir-6780b, hsa-mir-6781, hsa-mir-6783, hsa-mir-6785, hsa-mir-6786, hsa-mir-6787, hsa-mir-6789, hsa-mir-6790, hsa-mir-6793, hsa-mir-6797, hsa-mir-6798, hsa-mir-6800, hsa-mir-6801, hsa-mir-6802, hsa-mir-6803, hsa-mir-6804, hsa-mir-6805, hsa-mir-6806, hsa-mir-6807, hsa-mir-6808,
hsa-mir-6812, hsa-mir-6816, hsa-mir-6817, hsa-mir-6818, hsa-mir-6819, hsa-mir-6820, hsa-mir-6821, hsa-mir-6822, hsa-mir-6824, hsa-mir-6826, hsa-mir-6827, hsa-mir-6832, hsa-mir-6835, hsa-mir-6836, hsa-mir-6837, hsa-mir-6838, hsa-mir-6839, hsa-mir-6840, hsa-mir-6843, hsa-mir-6844, hsa-mir-6845, hsa-mir-6846, hsa-mir-6847, hsa-mir-6848, hsa-mir-6849,
hsa-mir-6850, hsa-mir-6852, hsa-mir-6855, hsa-mir-6856, hsa-mir-6857, hsa-mir-6859-1, hsa-mir-6859-3, hsa-mir-6861, hsa-mir-6864, hsa-mir-6865, hsa-mir-6866, hsa-mir-6868, hsa-mir-6869, hsa-mir-6870, hsa-mir-6874, hsa-mir-6875, hsa-mir-6876, hsa-mir-6877, hsa-mir-6878, hsa-mir-6879, hsa-mir-6881, hsa-mir-6882, hsa-mir-6884, hsa-mir-6885, hsa-mir-6886,
hsa-mir-6888, hsa-mir-6889, hsa-mir-6890, hsa-mir-6891, hsa-mir-6892, hsa-mir-6893, hsa-mir-6894, hsa-mir-6895, hsa-mir-7-1, hsa-mir-7-3, hsa-mir-7106, hsa-mir-7107, hsa-mir-7108, hsa-mir-7109, hsa-mir-711, hsa-mir-7110, hsa-mir-7111, hsa-mir-7113, hsa-mir-7114, hsa-mir-7150, hsa-mir-7161, hsa-mir-744, hsa-mir-761, hsa-mir-762, hsa-mir-765,
hsa-mir-769, hsa-mir-7705, hsa-mir-7851, hsa-mir-7974, hsa-mir-8055, hsa-mir-8057, hsa-mir-8063, hsa-mir-8064, hsa-mir-8072, hsa-mir-8075, hsa-mir-8077, hsa-mir-8082, hsa-mir-8085, hsa-mir-877, hsa-mir-9-3, hsa-mir-92a-1, hsa-mir-92b, hsa-mir-933, hsa-mir-937, hsa-mir-939, hsa-mir-940, hsa-mir-942, hsa-mir-943, hsa-mir-96, hsa-mir-98
